Organism: Mus musculus
Source: miEAA, miRBase Seed family mature

microRNAs (1):
mmu-miR-698-3p

microRNA set: AUUCUCG
